Curated Gene Ontology annotations of one organism
Evidence codes: EXP inferred from experiment; IDA direct assay

lactose transport (biological process, GO:0015767)
- Tret1 (Facilitated trehalose transporter Tret1): NOT involved in, IDA PMID:20035867

maltose transport (biological process, GO:0015768)
- Tret1: NOT involved in, IDA PMID:20035867

sucrose transport (biological process, GO:0015770)
- Tret1: NOT involved in, IDA PMID:20035867

trehalose transport (biological process, GO:0015771)
- Tret1: involved in, IDA PMID:20035867

plasma membrane (cellular component, GO:0005886)
- Tret1: located in, IDA PMID:20035867; located in, EXP PMID:17606922

trehalose transmembrane transporter activity (molecular function, GO:0015574)
- Tret1: enables, IDA PMID:20035867

Organism: Polypedilum vanderplanki
